Organism: Rattus norvegicus
Source: miEAA, Cellular miRNAome Highly expressed mature

microRNAs (13):
rno-miR-181a-5p, rno-miR-100-5p, rno-miR-21-5p, rno-miR-10b-5p, rno-miR-10a-5p, rno-miR-27a-3p, rno-miR-22-3p, rno-miR-99b-5p, rno-miR-30a-5p, rno-let-7f-5p, rno-miR-126a-5p, rno-let-7c-5p, rno-miR-92a-3p

microRNA set: Highly expressed in Endothelial cell capillary
